GO0046329 negative regulation of jnk cascade
Homo sapiens, miEAA, miRWalk GO mature

microRNAs (41):
hsa-miR-1301-3p, hsa-miR-17-5p, hsa-miR-361-5p, hsa-miR-185-5p, hsa-miR-346, hsa-miR-320a-3p, hsa-miR-335-5p, hsa-miR-106b-5p, hsa-miR-302d-3p, hsa-miR-26b-5p, hsa-miR-302b-3p, hsa-miR-98-5p, hsa-miR-615-3p, hsa-miR-1-3p, hsa-miR-193b-3p, hsa-miR-143-3p, hsa-miR-324-3p, hsa-miR-125b-5p, hsa-miR-222-3p, hsa-let-7c-5p, hsa-miR-192-5p, hsa-miR-324-5p, hsa-miR-196a-5p, hsa-miR-30d-5p, hsa-miR-18a-3p,
hsa-miR-302c-3p, hsa-miR-125a-5p, hsa-miR-484, hsa-miR-421, hsa-miR-215-5p, hsa-let-7b-5p, hsa-miR-302a-3p, hsa-miR-10a-5p, hsa-miR-149-3p, hsa-miR-191-3p, hsa-let-7a-5p, hsa-miR-21-5p, hsa-miR-27b-3p, hsa-miR-124-3p, hsa-miR-92a-3p, hsa-miR-451a
